Organism: Homo sapiens
Source: DGIdb

Targets (4):
- BAZ2B (bromodomain adjacent to zinc finger domain 2B): DTC
- KDM4A (lysine demethylase 4A): DTC
- MRPL36 (mitochondrial ribosomal protein L36): inhibitor; ChEMBL
- RPSA (ribosomal protein SA): inhibitor; ChEMBL

Compound: CHLORTETRACYCLINE HYDROCHLORIDE
